# alanine-tRNA ligase activity

Organism: Caenorhabditis elegans
Source: Gene Ontology annotations
Aspect: molecular function
Evidence codes: IBA biological aspect of ancestor; IEA electronic annotation

Catalysis of the reaction: ATP + L-alanine + tRNA(Ala) = AMP + diphosphate + L-alanyl-tRNA(Ala).

Genes annotated directly (2):
- aars-1 (Alanine--tRNA ligase, mitochondrial): enables, IEA; IBA
- aars-2 (Alanine--tRNA ligase, cytoplasmic): enables, IEA; IBA

Identifier: GO:0004813
Synonyms: alanyl-tRNA synthetase activity
Parent terms: is a aminoacyl-tRNA ligase activity
